# Ataxias, Hereditary

Organism: Homo sapiens
Source: DisGeNET, curated associations
Class: Disease or Syndrome

Associated genes (8):
- FXN (frataxin): score 0.36; GENOMICS_ENGLAND; 1 papers
- TPP1 (tripeptidyl peptidase 1): score 0.30; GENOMICS_ENGLAND; 1 papers
- SLC2A1 (solute carrier family 2 member 1): score 0.30; GENOMICS_ENGLAND; 1 papers
- TTPA (alpha tocopherol transfer protein): score 0.30; GENOMICS_ENGLAND; 1 papers
- WFS1 (wolframin ER transmembrane glycoprotein): score 0.30; GENOMICS_ENGLAND; 1 papers
- SETX (senataxin): score 0.30; GENOMICS_ENGLAND; 1 papers
- ABHD12 (abhydrolase domain containing 12, lysophospholipase): score 0.30; GENOMICS_ENGLAND; 1 papers
- SIL1 (SIL1 nucleotide exchange factor): score 0.30; CTD; 0 papers

UMLS: C0004138
